Disease: TANGO2-related metabolic encephalopathy and arrythmias
Species: Rattus norvegicus
Database: Alliance of Genome Resources disease annotations
Description: A syndrome that is characterized by episodic metabolic degeneration affecting skeletal muscle, cardiac muscle, and the nervous system and that has material basis in homozygous or compound heterozygous mutation in the TANGO2 gene on chromosome 22q11.
Identifier: DOID:0081386
Synonyms: MECRCN; METABOLIC CRISES, RECURRENT, WITH RHABDOMYOLYSIS, CARDIAC ARRHYTHMIAS, AND NEURODEGENERATION; METABOLIC CRISES WITH RHABDOMYOLYSIS, CARDIAC ARRHYTHMIAS, AND NEURODEGENERATION; recurrent metabolic encephalomyopathic crises associated with rhabdomyolysis, cardiac arrhythmias, and neurodegeneration; RECURRENT METABOLIC ENCEPHALOMYOPATHIC CRISES-RHABDOMYOLYSIS-CARDIAC ARRHYTHMIA-INTELLECTUAL DISABILITY SYNDROME; Recurrent Metabolic Encephalomyopathic Crises with Rhabdomyolysis, Cardiac Arrhythmias, and Neurodegeneration
Parent terms: is a autosomal recessive disease; is a syndrome; is a neuroaxonal dystrophy; is a Cardiac Arrhythmias; is a Rhabdomyolysis; is a Metabolic Brain Diseases
Evidence codes: IEA electronic annotation

Associated genes (1):
- Tango2 (transport and golgi organization 2 homolog): implicated via orthology, IEA based on TANGO2 (Hsa), Tango2 (Dme)
